Organism: Homo sapiens
Source: Harmonizome dataset GO Cellular Component Annotations 2015
Set type: cellular component

Genes (23):
EDF1, ERCC1, ERCC4, SUPT3H, TAF1, TAF10, TAF11, TAF12, TAF13, TAF1L, TAF2, TAF3, TAF4, TAF4B, TAF5, TAF6, TAF7, TAF7L, TAF8, TAF9, TAF9B, TBP, TP53

Set: transcription factor tfiid complex
A complex composed of TATA binding protein (TBP) and TBP associated factors (TAFs); the total mass is typically about 800 kDa. Most of the TAFs are conserved across species. In TATA-containing promoters for RNA polymerase II (Pol II), TFIID is believed to recognize at least two distinct elements, the TATA element and a downstream promoter element. TFIID is also involved in recognition of TATA-less Pol II promoters. Binding of TFIID to DNA is necessary but not sufficient for transcription initiation from most RNA polymerase II promoters. (Gene Ontology, GO_0005669)
Link: http://amigo.geneontology.org/amigo/term/GO:0005669
